Organism: Homo sapiens
Source: DSigDB
Evidence: PubChem bioassay activity

Targets (1):
- TDP1 (tyrosyl-DNA phosphodiesterase 1): Potency 8.4144 uM; Potency 10.5931 uM

Compound: Tenofovir Disoproxil Fumarate
